interleukin-10 receptor complex
Mus musculus, Gene Ontology annotations

A protein complex that binds interleukin-10 (IL-10) and that consists of, at a minimum, a dimeric interleukin, an alpha and a beta chain as well as optional additional kinase subunits. The alpha chain binds IL-10 with high affinity and subsequently binds the common beta receptor chain that forms part of multiple interleukin receptors.

Identifier: GO:1905571
Synonyms: IL-10 receptor complex; IL-10-receptor complex; IL10 receptor complex; interleukin-10-receptor complex
Parent terms: is a signaling receptor complex
Aspect: cellular component
Evidence codes: IEA electronic annotation; ISO sequence orthology

Genes annotated directly (3):
- Il10 (interleukin 10): part of, IEA; ISO
- Il10ra (interleukin 10 receptor, alpha): part of, IEA; ISO
- Il10rb (interleukin 10 receptor, beta): part of, ISO
